Cone-shaped epiphyses fused within their metaphyses
Homo sapiens, Human Phenotype Ontology gene annotations

Identifier: HP:0005066
Synonyms: Cone-shaped end part of long bone fused within their wide portion of wide bone
Parent terms: is a Cone-shaped epiphysis

Genes with this phenotype in their diseases (1):
- BGN (biglycan): X-linked spondyloepimetaphyseal dysplasia (OMIM:300106)
